INSL4
Homo sapiens, miEAA, miRTarBase mature

microRNAs (10):
hsa-miR-1227-3p, hsa-miR-1257, hsa-miR-16-1-3p, hsa-miR-192-3p, hsa-miR-2113, hsa-miR-26b-5p, hsa-miR-494-3p, hsa-miR-550b-2-5p, hsa-miR-580-5p, hsa-miR-8084
